# GOBP_LEUKOCYTE_CELL_CELL_ADHESION

Organism: Mus musculus
Source: MSigDB 2026.2.Mm, GO biological process

leukocyte cell-cell adhesion

Members (439):
4930438A08Rik Abl1 Abl2 Actb Actl6a Actl6b Ada Adam8 Add2 Adk Adora2a Adtrp Ager Aif1 Akt1 Alox5 Ambra1 Anxa1 Ap3b1 Ap3d1 Apoa4 Arg1 Arg2 Arid1a Arid2
Ascl2 Ass1 B2m Bad Bcl10 Bcl6 Blm Bmi1 Bmp4 Bmp7 Brd2 Brd4 Brd7 Btla Btn2a2 Btnl2 Calca Capn1 Card11 Carmil2 Casp3 Cav1 Cbfb Cbl Cblb
Ccdc88b Ccl19 Ccl2 Ccl21a Ccl21b Ccl25 Ccl28 Ccl5 Ccr2 Ccr7 Cd160 Cd177 Cd1d1 Cd209a Cd209c Cd209e Cd244a Cd24a Cd27 Cd274 Cd276 Cd28 Cd300a Cd3e Cd4
Cd40lg Cd44 Cd46 Cd47 Cd5 Cd55 Cd55b Cd59a Cd59b Cd6 Cd69 Cd74 Cd80 Cd81 Cd83 Cd86 Cdkn2a Ceacam1 Cebpb Cfh Chst2 Chst4 Clec4g Coro1a Crtam
Csk Ctla4 Ctsg Cx3cr1 Cxcl12 Cyld Cyrib Dapl1 Dhps Dlg1 Dlg5 Dnaja3 Dock8 Dpp4 Dtx1 Dusp10 Dusp22 Dusp3 Efnb1 Efnb2 Efnb3 Egr3 Elane Ep300 Epha4
Ephb4 Ephb6 Epo Erbb2 Ets1 Ext1 Ezr F11r Fadd Fbxo38 Fcho1 Fermt3 Fgl1 Fgl2 Flot2 Foxj1 Foxo3 Foxp3 Fut4 Fut7 Fut9 Fyn Gata3 Gcnt1 Gimap3
Gimap5 Gli3 Glmn Gm5849 Gnrh1 Golph3 Gp1ba Gpam Gpnmb Gpr35 Gpr65 Grb2 Gstp1 H2-Aa H2-Ab1 H2-DMa H2-DMb1 H2-DMb2 H2-Ea H2-Eb1 H2-Oa H2-Ob Has2 Havcr2 Hes1
Hfe Hlx Hmgb1 Hsp90aa1 Hspb1 Hspd1 Hsph1 Icam1 Icam2 Icam4 Icam5 Icos Icosl Ido1 Ifnb1 Ifng Igf1 Igf2 Igfbp2 Ihh Ikzf1 Il12a Il12b Il12rb1 Il12rb2
Il15 Il18 Il1a Il1b Il1rl2 Il2 Il20rb Il21 Il23a Il23r Il2ra Il2rg Il36b Il4 Il4i1 Il4ra Il6 Il6st Il7 Il7r Ildr2 Irak1 Irf1 Irgm1 Itch
Itga4 Itga5 Itgal Itgam Itgax Itgb1 Itgb2 Itgb2l Itgb7 Itpkb Jak2 Jak3 Jam2 Kat5 Klf4 Klhl22 Klhl25 L1cam Lag3 Lao1 Laptm5 Lax1 Lck Lef1 Lep
Lgals1 Lgals3 Lgals8 Lgals9 Loxl3 Lrg1 Lrrc32 Lypd10 Lypd11 Mad1l1 Madcam1 Malt1 Mapk3 Marchf7 Mdk Mia3 Mir326 Msn Nck1 Nck2 Nckap1l Ndfip1 Nfat5 Nfkbid Nfkbiz
Nkap Nlrp3 Nr4a3 Nr5a2 Nrarp Nt5e Olr1 Opa1 Pag1 Pawr Pbrm1 Pck1 Pdcd1 Pdcd1lg2 Pde5a Pecam1 Peli1 Pf4 Phf10 Pik3r6 Pla2g2d Pla2g2f Pla2g5 Pnp Podxl2
Ppara Ppp3ca Prdx2 Prkaa1 Prkar1a Prkcq Prkcz Prnp Ptafr Ptpn11 Ptpn2 Ptpn22 Ptpn6 Ptprc Pycard Rac2 Rag1 Rag2 Rara Rasal3 Rasgrp1 Rc3h1 Rc3h2 Rela Rhoa
Rhoh Ripk2 Ripor2 Rock1 Rps3 Runx1 Runx3 S100a8 S100a9 Sart1 Sash3 Scgb1a1 Scrib Sdc4 Sele Selenok Sell Selp Selplg Sema4d Sftpd Shb Shh Sirpa Sirpb1a
Sirpb1b Skap1 Skint1 Skint2 Skint3 Skint5 Skint6 Skint7 Skint8 Slamf1 Slc39a8 Slc4a1 Slc4a2 Slc7a1 Slfn1 Smad7 Smarca2 Smarca4 Smarcb1 Smarcc1 Smarcc2 Smarcd1 Smarcd2 Smarcd3 Smarce1
Socs1 Socs5 Socs6 Sox12 Sox13 Sox4 Spn Spta1 St3gal4 Stat5a Stat5b Stk10 Syk Tarm1 Tbx21 Tcam1 Tespa1 Tfrc Tgfb1 Tgfbr2 Thbs1 Thy1 Tigit Tmem131l Tnf
Tnfaip8l2 Tnfrsf13c Tnfrsf14 Tnfrsf21 Tnfsf11 Tnfsf13b Tnfsf14 Tnfsf18 Tnfsf4 Tnfsf9 Tnip1 Traf6 Twsg1 Tyk2 Ufl1 Umod Usp5 Vav1 Vcam1 Vnn1 Vsig4 Vsir Vtcn1 Wnk1 Xbp1
Xcl1 Ywhag Zap70 Zbtb1 Zbtb7b Zc3h12a Zc3h12d Zc3h8 Zdhhc21 Zfp35 Zfp608 Zfp609 Zmiz1 Zp3

Exact source: GO:0007159
